Organism: Homo sapiens
Source: Enrichr library Elsevier Pathway Collection
Set type: genes taking part in a curated pathway
Resource: http://www.transgene.ru/disease-pathways/

Genes (10):
- TRPV5 (transient receptor potential cation channel subfamily V member 5)
- TNF (tumor necrosis factor)
- CLCN7 (Cl-/H+ antiporter 7)
- CTSK (cathepsin K)
- TRPV4 (transient receptor potential cation channel subfamily V member 4)
- IFNG (interferon gamma)
- NFATC1 (nuclear factor of activated T cells 1)
- TNFSF11 (TNF superfamily member 11)
- CA2 (carbonic anhydrase 2)
- SLC4A2 (solute carrier family 4 member 2)

Gene list: Bone Resorption by Osteoclasts in Osteoporosis
